Organism: Caenorhabditis elegans
Source: Alliance of Genome Resources disease annotations
Evidence codes: IEA electronic annotation

Associated genes (1):
- erl-1 (Erlin): implicated via orthology, IEA based on ERLIN2 (Hsa)

Disease: hereditary spastic paraplegia 18A
A hereditary spastic paraplegia 18 that has material basis in heterozygous mutation in the ERLIN2 gene on chromosome 8p11.
Identifier: DOID:0070640
Synonyms: autosomal dominant spastic paraplegia 18; autosomal dominant spastic paraplegia 18A; spastic paraplegia 18A; SPG18A
Parent terms: is a autosomal dominant disease; is a hereditary spastic paraplegia 18
